Signature: Lymphoma_VonKopylow10_11genes_SCOvsSPGSubtypes
Species: Homo sapiens
Database: GeneSigDB
Description: SuppTable1. Gene expression ratios comparing SCO and SPG subtypes for selected genes obtained by microarray technology (MA) and quantitative real-time PCR (qPCR) * marks genes that are found within the top 1000 differential genes while ** marks genes not found to be differentially expressed by microarray technology
Tissue: Lymphoma
Study organism: Human
Platform: affy_U133Plus2
Source paper: PMID 20208059, SuppTable11

Genes (9):
- ESX1 (ESX homeobox 1)
- DSG2 (desmoglein 2)
- FGFR3 (fibroblast growth factor receptor 3)
- MSI2 (musashi RNA binding protein 2)
- UTF1 (undifferentiated embryonic cell transcription factor 1)
- LIN28B (lin-28 RNA binding posttranscriptional regulator B)
- SOX2 (SRY-box transcription factor 2)
- PIWIL2 (piwi like RNA-mediated gene silencing 2)
- DDX4 (DEAD-box helicase 4)
